Organism: Homo sapiens
Source: Orphanet rare diseases and associated genes

Associated genes (6):
- CIBAR1 (CBY1 interacting BAR domain containing 1): disease-causing germline mutation(s), PMID:30395363
- GLI1 (GLI family zinc finger 1): disease-causing germline mutation(s), PMID:31549748
- GLI3 (GLI family zinc finger 3): disease-causing germline mutation(s), PMID:26394607 PMID:22428873
- IQCE (IQ motif containing E): disease-causing germline mutation(s), PMID:26394607 PMID:28488682
- KIAA0825 (KIAA0825): disease-causing germline mutation(s), PMID:30982135
- ZNF141 (zinc finger protein 141): disease-causing germline mutation(s), PMID:26394607 PMID:23160277

Disease: Postaxial polydactyly type A
A rare congenital limb malformation characterized by duplication of the fifth digit in a hand or foot, with an extra, well-formed, functional digit at the metacarpophalangeal/metatarsophalangeal or carpometacarpal/tarsometatarsal joint. The malformation can be an isolated finding or be associated with a large number of other anomalies.
Identifier: ORPHA:93334
Parent terms: is a Non-syndromic postaxial polydactyly
